ghrelin secretion
Mus musculus, Gene Ontology annotations

The regulated release of ghrelin from a cell. Ghrelin is a 28 amino acid hunger-stimulating peptide hormone.

Identifier: GO:0036321
Parent terms: is a peptide hormone secretion
Aspect: biological process
Evidence codes: IEA electronic annotation; IMP mutant phenotype; ISO sequence orthology

Genes annotated directly (2):
- Ffar4 (free fatty acid receptor 4): involved in, IMP PMID:24222669
- Ghsr (growth hormone secretagogue receptor): involved in, ISO; IEA
